Relations of Homo sapiens ARMC7 in curated interaction databases, through Pathway Commons

ARMC7 interacts with ABI2 (IntAct/BioGRID) [PMID 25416956, 29892012]; ABI3 (IntAct/BioGRID) [PMID 25416956]; APP (BioGRID) [PMID 21832049]; BUD13 (IntAct) [PMID 33509932]; C2orf88 (IntAct/BioGRID) [PMID 21988832]; CBY2 (IntAct/BioGRID) [PMID 25416956, 27107012]; CCDC28B (IntAct/BioGRID) [PMID 32296183]; CCDC33 (BioGRID) [PMID 25416956, 32296183]; CDC42EP1 (IntAct/BioGRID) [PMID 32296183]; CDC5L (IntAct) [PMID 33509932]; CFAP68 (IntAct/BioGRID) [PMID 32296183]; CHCHD3 (IntAct/BioGRID) [PMID 32296183]; CKAP4 (BioGRID) [PMID 26472760]; CPSF6 (IntAct/BioGRID/HPRD) [PMID 16189514, 25416956, 32296183]; CPSF7 (IntAct/BioGRID) [PMID 25416956, 32296183]; CRIPT (IntAct) [PMID 33509932]; CRNKL1 (IntAct) [PMID 33509932]; CWC15 (IntAct) [PMID 33509932]; CWC22 (IntAct) [PMID 33509932]; CWC27 (IntAct) [PMID 33509932]; DDX39A (BioGRID) [PMID 32393512]; DHX16 (IntAct) [PMID 33509932]; DISC1 (IntAct/BioGRID) [PMID 32296183]; DPEP2NB (IntAct/BioGRID) [PMID 32296183]; DTX2 (IntAct/BioGRID) [PMID 32296183].
ARMC7 interacts with EFHC2 (IntAct/BioGRID) [PMID 25416956]; EFTUD2 (IntAct) [PMID 33509932]; ESS2 (IntAct/BioGRID) [PMID 32296183]; FBXO38 (BioGRID) [PMID 30804394]; GATA1 (IntAct/BioGRID) [PMID 32296183]; GIGYF1 (IntAct/BioGRID) [PMID 32296183]; GPKOW (IntAct) [PMID 33509932]; HGS (IntAct/BioGRID) [PMID 32296183]; HOXA1 (IntAct/BioGRID) [PMID 32296183]; IKZF1 (IntAct/BioGRID) [PMID 25416956]; IKZF3 (IntAct/BioGRID) [PMID 25416956, 27107012, 31515488, 32296183]; INCA1 (IntAct/BioGRID) [PMID 25416956]; KCTD13 (IntAct/BioGRID/HPRD) [PMID 16189514, 32296183]; KRT31 (IntAct/BioGRID) [PMID 25416956, 32296183]; KRT34 (IntAct/BioGRID) [PMID 32296183]; KRT39 (IntAct/BioGRID) [PMID 32296183]; KRT40 (IntAct/BioGRID) [PMID 25416956, 32296183]; KRT75 (IntAct/BioGRID) [PMID 32296183]; KRTAP13-1 (BioGRID) [PMID 32296183]; KRTAP19-7 (IntAct/BioGRID) [PMID 32296183]; KRTAP6-3 (BioGRID) [PMID 32296183]; LZTS2 (IntAct/BioGRID) [PMID 25416956]; MDFI (IntAct/BioGRID) [PMID 32296183]; MPRIP (BioGRID) [PMID 26472760]; NME4 (IntAct/BioGRID) [PMID 32296183].
ARMC7 interacts with PAK5 (IntAct/BioGRID) [PMID 25416956]; PHB1 (BioGRID) [PMID 26472760]; PHB2 (BioGRID) [PMID 26472760]; PHF5A (IntAct) [PMID 33509932]; PIMREG (IntAct/BioGRID) [PMID 32296183]; PLEKHG4 (IntAct/BioGRID) [PMID 32296183]; PLRG1 (IntAct) [PMID 33509932]; PNMA6A (IntAct/BioGRID) [PMID 32296183]; PPIL2 (IntAct) [PMID 33509932]; PRPF8 (IntAct) [PMID 33509932]; RBM48 (IntAct/BioGRID) [PMID 26472760, 26627737, 28514442, 32296183, 33509932, 33961781]; RBMX2 (IntAct) [PMID 33509932]; REL (IntAct/BioGRID) [PMID 32296183]; RNF113A (IntAct) [PMID 33509932]; RPL30 (IntAct/BioGRID) [PMID 30021884]; RRP7A (IntAct/BioGRID) [PMID 32296183]; RUNDC3A (IntAct/BioGRID) [PMID 25416956, 32296183]; SAXO1 (IntAct/BioGRID) [PMID 32296183]; SAXO5 (IntAct/BioGRID) [PMID 32296183]; SCNM1 (IntAct) [PMID 33509932]; SEPTIN14 (IntAct/BioGRID) [PMID 32296183]; SF3B1 (IntAct) [PMID 33509932]; SF3B2 (IntAct) [PMID 33509932]; SF3B3 (IntAct) [PMID 33509932]; SF3B4 (IntAct) [PMID 33509932].
ARMC7 interacts with SF3B5 (IntAct) [PMID 33509932]; SF3B6 (IntAct) [PMID 33509932]; SHISA6 (IntAct/BioGRID) [PMID 32296183]; SLAIN1 (IntAct/BioGRID) [PMID 32296183]; SNIP1 (IntAct) [PMID 33509932]; SNRNP200 (IntAct) [PMID 33509932]; SNRNP40 (IntAct) [PMID 33509932]; SNRPB (IntAct) [PMID 33509932]; SNRPD1 (IntAct) [PMID 33509932]; SNRPD2 (IntAct) [PMID 33509932]; SNRPD3 (IntAct) [PMID 33509932]; SNRPE (IntAct) [PMID 33509932]; SNRPF (IntAct) [PMID 33509932]; SNRPG (IntAct) [PMID 33509932]; SNW1 (IntAct) [PMID 33509932]; SPATC1L (IntAct/BioGRID) [PMID 25416956, 32296183]; SPG21 (IntAct/BioGRID) [PMID 32296183]; SRRM1 (IntAct) [PMID 33509932]; SRRM2 (IntAct) [PMID 33509932]; SYF2 (IntAct/BioGRID) [PMID 32296183]; TASOR2 (IntAct/BioGRID) [PMID 32296183]; TCF4 (IntAct/BioGRID) [PMID 25416956]; TFIP11 (IntAct/BioGRID) [PMID 27107012]; TNFAIP1 (IntAct/BioGRID) [PMID 25416956, 30886144, 32296183]; TNNI1 (IntAct/BioGRID) [PMID 32296183].
ARMC7 interacts with TRIB3 (IntAct/BioGRID) [PMID 32296183]; TRIM27 (IntAct/BioGRID) [PMID 25416956, 32296183]; TRIM42 (IntAct/BioGRID) [PMID 25416956]; TRIM54 (IntAct/BioGRID) [PMID 32296183]; USP54 (IntAct/BioGRID) [PMID 32296183]; VIM (IntAct/BioGRID) [PMID 32296183]; VPS37D (IntAct/BioGRID) [PMID 32296183]; YPEL3 (BioGRID) [PMID 32296183]; YTHDC1 (BioGRID) [PMID 34048709]; ZBTB8A (IntAct/BioGRID) [PMID 32296183]; ZC2HC1C (IntAct/BioGRID) [PMID 32296183]; ZMAT5 (IntAct/BioGRID) [PMID 32296183]; ZNF140 (IntAct/BioGRID) [PMID 32296183]; ZNF426 (IntAct/BioGRID) [PMID 32296183]; ZNF669 (IntAct/BioGRID) [PMID 32296183]; ZNF764 (IntAct/BioGRID) [PMID 32296183].